# SLC35F2

Organism: Homo sapiens
Source: Enrichr library BioPlex 2017
Set type: proteins that physically interact with the named protein or belong to its complex
Resource: http://bioplex.hms.harvard.edu/

Genes (10):
- C3AR1 (complement C3a receptor 1)
- FPR2 (formyl peptide receptor 2)
- HTR2C (5-hydroxytryptamine receptor 2C)
- LPAR1 (lysophosphatidic acid receptor 1)
- POMK (protein O-mannose kinase)
- RETREG3 (reticulophagy regulator family member 3)
- SNX1 (sorting nexin 1)
- SPPL2B (signal peptide peptidase like 2B)
- VIPR2 (vasoactive intestinal peptide receptor 2)
- VSIG1 (V-set and immunoglobulin domain containing 1)
